microRNA set: mir-330
Organism: Rattus norvegicus
Source: miEAA, miRBase Family precursor

microRNAs (1):
- rno-mir-330
